molaris
Homo sapiens, Harmonizome dataset TISSUES Text-mining Tissue Protein Expression Evidence Scores

A tooth with a rounded or flattened surface adapted for grinding; specifically: one of the cheek teeth in mammals behind the incisors and canines. (BRENDA Tissue and Enzyme Source Ontology, BTO_0001759)

Set type: tissue
Association: protein-tissue associations from automated text-mining of biomedical literature
Measurement: association by text-mining

Genes (315):
AMELX, AMELY, PAX9, DSPP, AMBN, MSX1, ACP3, ENAM, HEBP1, KCP, MMP20, IRF6, SPP1, ALPL, ALPG, ALPP, DEDD, BGLAP, SMARCA4, SMARCA2, FGF7, TNFRSF11B, KLK4, CRCT1, PHF20,
IBSP, RUNX2, AMTN, FDPS, FANCL, BMP4, PPA1, EDARADD, CALCA, CTNNBIP1, BMP2, MSX2, TNFSF11, OAF, MCAM, NES, EDA, ATP5MJ, ANGPTL6, CA6, SHH, EDC3, MEPE, CSN1S1, SGO1,
SLA2, TUFT1, SERPINF2, TMEM54, BARX1, FAM20A, NOVA2, SPARC, BMP7, BGN, MMP8, AOPEP, NKX6-2, ARPP21, OMD, NOTCH1, MNX1, PTGS2, IL1B, PCNA, OSR2, CNOT8, FMOD, MMP2, SHKBP1,
SLC25A3, SET, MGAM, MMP25, SP7, MMD, AXIN2, PSD, CTSK, SLC67A1, PSD2, COL1A1, NT5M, SACK1H, DKK2, KCNK6, TAC1, VIT, KRT14, IL1A, MMP9, DNTT, NKX2-6, TGFB1, ODAM,
MUL1, B4GALNT2, SOSTDC1, CSF1, BCS1L, SLA, CA11, FGF10, SCRG1, DLX3, PTH, MGP, EVC, UBXN11, FGF4, TNFSF13B, SCAND1, TSPO, TGFA, TMEM11, SPOCK3, GORAB, SPRY4, CA8, PTHLH,
MMP1, MMP13, PITX2, FN1, WNT10A, NGF, PTH1R, GABRB1, DCN, MAP4K3, HRC, FAM20C, TNF, AMOTL2, CACNA2D1, CDIPT, C1QB, GJB6, FGF11, HTRA2, CSHL1, NGFR, NPS, MTX3, TRPV1,
PCDH19, IL6, WDR20, RNF34, NAPG, COL1A2, RAB7A, LUM, ARHGAP6, PHEX, APLF, NFIC, PHPT1, VCAN, PRB2, NANOG, BSG, THY1, SMARCAL1, NOTCH2NLA, GFPT2, NOTCH2, SPRY1, FDCSP, KIF3A,
DSP, PSMC5, HAND1, MATN4, MANEAL, CD34, TFDP3, DLK1, SNTB2, GAP43, DLX1, S100G, AIM2, SCN10A, VEGFB, EDAR, C3orf18, APEH, COLEC10, PLEKHG5, ARHGEF19, OPN5, SCN8A, FOS, WNT6,
PDLIM2, KAT2B, DPT, TRPM8, SPRY2, MMP3, GNPDA2, TNN, ATP6V0A1, HERC2, IMPA1, ABCB6, FGF2, HBA2, ASB2, CD44, GPI, PER2, DKK1, CA1, MCM8, IGF1, RPIA, PRAMEF9, NANS,
NPY, FLII, MAGEA6, DNAI1, SMAD4, LGR6, SPRR3, FGF14, FGF1, SPAG5, C1orf174, FBXO2, KRI1, LARGE2, RFX1, MIOX, ENPP1, NKX2-3, ITGA2, ALMS1, IK, CALB1, FGF16, RSPO2, CHD3,
TLR4, IL17F, KMT2A, ITSN1, OSTM1, LEO1, SMO, CERT1, BBS4, GAPDH, CEMP1, SP6, LEF1, TRPA1, GP5, LARS1, TRIP12, ITGB6, POMC, PRG4, SLC6A20, SLC7A11, WRAP73, AHSG, IL1RAP,
MPO, OFD1, HOXD12, AKR7A2, PDGFB, CREB3L1, HACD1, BCAN, NOS3, WARS1, PDZRN4, ELANE, CLEC12A, PDLIM1, TAC4, DICER1, ITGB5, SLC6A15, IRX1, MEP1B, SEL1L, FXYD1, MEP1A, TPP2, INSC,
AHR, RERE, FAIM2, LRP5, PLA2G6, FES, SDC1, PER1, DEFB104B, OXA1L, PRRC2A, FERMT1, F11, LTF, SOX2
